regulation of lipid biosynthetic process (GO:0046890)
Danio rerio, FishEnrichr library GO Biological Process 2018

Set type: genes annotated to a Gene Ontology biological process

Genes (17):
apc, apoa1a, apoa1b, apoa4a, apoa4b, apoea, apoeb, crebl2, ddit3, hmx4, kdm1a, lef1, rcor1, si:dkey-7f3, tle3a, yy1b, zgc:162608
